Organism: Homo sapiens
Source: Harmonizome dataset GO Molecular Function Annotations 2023
Set type: molecular function
Association: gene-molecular function associations from curated gene annotations
Measurement: association by literature curation

Genes (100):
EPHA7, RET, PKDCC, INSR, SRMS, ERBB2, TEK, RYK, PDGFRA, ROR2, ABL2, JAK3, TIE1, MET, MUSK, CAMKK2, ROS1, ABL1, WEE2, BCR, EGFR, LYN, PDGFRB, DDR1, NTRK1,
SRC, HIPK2, INSRR, CLK4, NTRK3, DDR2, CSK, WEE1, HCK, JAK1, TTBK1, PTK2B, FER, ALK, FLT3, EPHB4, TNK1, TWF1, EPHA1, KDR, MELK, TYRO3, FLT1, FYN, LCK,
BTK, CCL13, BAZ1B, MATK, TXK, YES1, FGFR3, ERBB3, TTN, RPS6KA5, MERTK, HIPK4, MST1R, EPHA2, TEC, HIPK1, DYRK1A, EPHB2, PTK6, FGFR1, LTK, HIPK3, PEAK1, DYRK2, CLK2,
TYK2, ERBB4, IGF1R, PTK2, STYK1, ITK, FGFR2, FLT4, JAK2, RIPK2, ZAP70, KIT, CSF1R, ROR1, FGR, LMTK1, BMX, TNK2, CLK1, AXL, SYK, FRK, BLK, FES, EPHA4

Gene set: protein tyrosine kinase activity
Catalysis of the reaction: ATP + a protein tyrosine = ADP + protein tyrosine phosphate. (Gene Ontology, GO_0004713)
Link: http://amigo.geneontology.org/amigo/term/GO:0004713
